# STOP1 binding targets

Organism: Arabidopsis thaliana
Source: Plant Cistrome DAP-seq (O'Malley et al. 2016)
Assay: DAP-seq on PCR-amplified, unmethylated leaf genomic DNA
Peaks: 1356
Target rule: peak summit from 1,000 bp upstream to 200 bp downstream of the gene start

Genes with a peak near their start (306):
AAE7, ACA1, ADNT1, ALMT1, ALS3, AOX2, APC1, APRR8, APS2, AR192, ARF19, ASPGB1, AT1G04560, AT1G05136, AT1G05170, AT1G08270, AT1G08280, AT1G09130, AT1G11670, AT1G12050, AT1G12620, AT1G13190, AT1G13480, AT1G15825, AT1G15830,
AT1G17520, AT1G18060, AT1G18382, AT1G22960, AT1G26550, AT1G26750, AT1G27200, AT1G27695, AT1G29965, AT1G30260, AT1G47885, AT1G51330, AT1G51570, AT1G52070, AT1G52930, AT1G54500, AT1G57770, AT1G59630, AT1G60610, AT1G60970, AT1G62130, AT1G62422, AT1G63205, AT1G63206, AT1G63550,
AT1G64210, AT1G65481, AT1G65483, AT1G66180, AT1G68845, AT1G70780, AT1G70782, AT1G72340, AT1G72490, AT1G73580, AT1G79780, AT1G80245, AT2G01010, AT2G01023, AT2G01050, AT2G02515, AT2G07687, AT2G08986, AT2G11852, AT2G17150, AT2G17160, AT2G18400, AT2G18410, AT2G18740, AT2G19440,
AT2G22805, AT2G23672, AT2G24395, AT2G33250, AT2G33430, AT2G35910, AT2G35920, AT2G36410, AT2G37230, AT2G38890, AT2G41380, AT2G42020, AT2G42940, AT2G42950, AT2G46100, AT2G46787, AT2G46900, AT3G01311, AT3G01760, AT3G02650, AT3G06460, AT3G10080, AT3G10680, AT3G11110, AT3G12685,
AT3G13940, AT3G13950, AT3G13990, AT3G14452, AT3G19100, AT3G21690, AT3G22040, AT3G22240, AT3G23460, AT3G24600, AT3G25490, AT3G25790, AT3G26440, AT3G45720, AT3G51410, AT3G54520, AT3G59052, AT3G60328, AT3G61090, AT4G00780, AT4G03292, AT4G09120, AT4G10400, AT4G10800, AT4G13040,
AT4G13780, AT4G16105, AT4G18250, AT4G18630, AT4G19370, AT4G23205, AT4G23460, AT4G23470, AT4G24060, AT4G24440, AT4G30000, AT4G30010, AT4G30825, AT4G31140, AT4G32295, AT4G33610, AT4G33740, AT4G35720, AT4G37280, AT4G39675, AT4G39952, AT5G01430, AT5G01440, AT5G01720, AT5G02021,
AT5G02480, AT5G02550, AT5G05250, AT5G05985, AT5G06810, AT5G07572, AT5G08220, AT5G10340, AT5G11410, AT5G12360, AT5G12930, AT5G13900, AT5G14520, AT5G15640, AT5G15853, AT5G19930, AT5G22890, AT5G24070, AT5G26830, AT5G27010, AT5G27020, AT5G27967, AT5G28823, AT5G33806, AT5G37740,
AT5G38200, AT5G38910, AT5G39590, AT5G41980, AT5G45450, AT5G46013, AT5G48550, AT5G50136, AT5G50140, AT5G53150, AT5G53240, AT5G53588, AT5G53590, AT5G58790, AT5G63380, AT5G64220, AT5G65687, AT5G66815, ATK2, ATL15, ATPQ, AUD1, BGAL2, BGLU8, BRCC36A,
CAX7, CBL2, CBSX5, CES101, CIPK23, CPK1, cPT1, CSTF64, CXIP2, CYP71A13, CYP71A18, CYP71A28, CYP77A6, CYP83B1, DAR4, DAU1, DGR1, DGR2, DRB5, EMB2769, EXO70H2, EXT3, EYA, FAD8, FAO3,
FBA7, FED A, FRA8, GASA2, GDH1, GDH2, GDPD2, GLYI4, GPCR, GSA1, HA7, HAK5, HB2, HIS1-3, HMGB4, HS1, IQD5, KAT2, KCO2, KNAT6, LAC2, LBD10, LHCB6, MAC3B, MEE22,
MPI7, MTHFR1, MTP11, NADP-ME2, NAP7, NAT8, Nek7, NFD1, NIA1, NOV, NRAMP3, NSP2, OPT9, OTC, PAO3, PERK13, PFA-DSP1, PGIP1, PIL5, PLIM2b, PNT1, POP2, PP2-A14, PRPL28, PRR9,
PYL13, RCI2A, RLP28, RLP7, RMV1, RPAC43, RPL23AA, RS41, scpl30, SDG38, SETH3, SIS, SIS3, SKB1, SLT1, SOT18, SRS5, SRS6, STY46, SYN4, TCH4, TDT, TPPH, TRM27, TRX z,
UBC16, UBP23, UGT84A3, VND1, WNK4, XTH5

Family: C2H2
Product: C2H2 and C2HC zinc fingers superfamily protein
GEO sample: GSM1925252
